Organism: Gallus gallus
Source: Gene Ontology annotations
Aspect: molecular function
Evidence codes: IBA biological aspect of ancestor; IEA electronic annotation

Genes annotated directly (1):
- IDNK: enables, IEA; IBA

GO term: gluconokinase activity
Catalysis of the reaction: D-gluconate + ATP = 6-phospho-D-gluconate + ADP + 2 H+.
Identifier: GO:0046316
Parent terms: is a kinase activity; is a phosphotransferase activity, alcohol group as acceptor
